# neurotrophin TRK receptor signaling pathway

Organism: Canis lupus familiaris
Source: Gene Ontology annotations
Aspect: biological process
Evidence codes: IBA biological aspect of ancestor; IEA electronic annotation

The series of molecular signals initiated by neurotrophin binding to its receptor on the surface of a target cell where the receptor possesses tyrosine kinase activity, and ending with the regulation of a downstream cellular process, e.g. transcription.

Genes annotated directly (1):
- HAP1 (huntingtin associated protein 1): involved in, IBA; IEA

Genes annotated directly: involved in, IEA (4):
- AKT1S1 (AKT1 substrate 1)
- NGF (nerve growth factor)
- NTRK1 (neurotrophic receptor tyrosine kinase 1)
- ZFYVE27 (zinc finger FYVE-type containing 27)

Identifier: GO:0048011
Synonyms: tropomyosin-receptor-kinase signaling
Parent terms: is a cell surface receptor protein tyrosine kinase signaling pathway; is a neurotrophin signaling pathway
